# Lymphoblastoid BTO:0000773 X126.126 HM35.GM12878

Organism: Homo sapiens
Source: Enrichr library ProteomicsDB 2020
Set type: proteins with high abundance in a cell line or tissue by mass spectrometry
Resource: https://www.proteomicsdb.org/

Genes (626):
ABCB6 ABCF2 ACCS ACOT8 ACSM3 ADAT1 ADD3 ADO ADPRH AFTPH AGAP2 AGAP3 AGFG2 AHDC1 AKAP11 AKT2 ALG8 ANAPC10 ANKLE2 ANKRD27 ANKRD44 AP1G2 APIP APTX ARFGAP3
ARHGAP27 ARHGAP39 ARID2 ARIH1 ARL1 ARMC8 ARSB ATAD2 ATF7IP ATG12 ATP2B3 ATR AUP1 AVL9 BANP BAP18 BARD1 BAZ1B BBX BCAR3 BCKDHA BCL7A BCOR BLK BLMH
BPGM BRAP BTAF1 C19orf47 C2orf69 CAMKMT CARS2 CASP4 CASP9 CASZ1 CBFA2T2 CBL CCDC137 CCDC28B CCDC9 CCNT1 CCR10 CD22 CD2BP2 CD46 CD79A CDC5L CDCA7 CELF1 CENPC
CENPM CEP170 CEP43 CEP55 CEP97 CGGBP1 CHAMP1 CHCHD7 CHD1 CHD3 CHERP CHML CHMP2A CHMP2B CIRSR CIZ1 CLP1 CLPB CMPK2 CNOT3 CNOT7 COMMD7 COMMD8 COMMD9 COMTD1
COPS3 COQ7 CRACR2A CRBN CREBBP CROT CRTC2 CSPP1 CTDNEP1 CTU2 CUL2 CUL4A DCAF6 DCAF8 DCP1B DCP2 DCUN1D1 DDA1 DDX20 DDX31 DDX60 DENND1A DHTKD1 DHX30 DICER1
DLGAP4 DNAAF2 DNAJB14 DNAJC1 DNAJC15 DNAJC17 DNTTIP2 DOCK7 DPH1 DTX3L DUS3L DUSP22 DVL2 E2F4 ECE2 ECSIT EDRF1 EED EEF2K ELL ELMO1 ELOA EMC4 EPC1 EPC2
EPS8 EVI5 FAAP100 FABP3 FAF1 FAM111B FAM124A FAM133B FASTKD1 FBXO11 FBXO22 FBXO4 FCER1G FCF1 FCHSD2 FKBP15 FKBPL FNDC3A FOXK2 FRMD8 FRYL FSD1L FTO FXYD2 FZD6
G6PC3 GABARAPL2 GABPA GABPB1 GAS2 GBF1 GBP4 GCC2 GDAP2 GET1 GFM2 GGA2 GGA3 GINS1 GINS3 GLMN GLT8D1 GMEB1 GNG2 GNL2 GOLM2 GPBP1 GPR15 GPRIN1 GRM1
GSK3A GTF2E2 GTF2IRD1 GTF3C3 GTSE1 GYS1 GZF1 H6PD HAUS7 HAUS8 HAX1 HBS1L HCCS HDAC1 HDAC6 HDDC2 HDGFL2 HLA-F HLTF HMG20A HSPA14 IFIH1 IFIT5 IGHA2 IGHG3
IKZF1 IKZF3 INO80 INSR INTS1 INTS3 INTS6 IP6K1 IPCEF1 IRF2BPL IRF5 IRF7 ITCH ITGB8 ITPR2 ITPRIP JAGN1 JUND KAT5 KATNA1 KBTBD8 KCTD5 KDM2A KDM3B KDM6A
KEAP1 KIF3A KLF13 KRAS KTN1 LAPTM5 LARP6 LAS1L LAT2 LATS1 LGALS8 LIG1 LILRB1 LIN7A LIPE LMTK2 LPGAT1 LRRC8D LRSAM1 LYPLA2 LYST LZTR1 MACC1 MACO1 MAEA
MAGED1 MANSC1 MAP2K4 MAP7D1 MAP7D3 MARCHF6 MARF1 MARK3 MARS2 MASTL MAU2 MBD4 MCEE MCOLN2 MED6 MED8 MEF2D METTL14 MIB1 MIEN1 MINK1 MIOS MIPEP MKI67 MLLT6
MPC2 MRI1 MRPL23 MRPL34 MRPL47 MRPL52 MRPL57 MRPS18A MRPS2 MRPS22 MRPS30 MRPS35 MT-ND5 MTF2 MTMR3 MTMR6 MTPAP MTRF1 MYCBP2 MYO19 N4BP1 NAA35 NAB2 NBN NCAPD2
NCAPG NCAPH NCKAP1L NCOA6 NCOA7 NDEL1 NEDD9 NEK6 NELFCD NFATC2 NFX1 NFYA NLRP2 NME7 NMRAL1 NOA1 NOAZFP NOM1 NOP10 NPAT NPRL3 NR3C1 NRF1 NRM NSD1
NSD2 NT5DC1 NT5DC3 NUDCD3 NUDT2 NUP133 NVL OAS1 OASL ORC1 ORC5 ORC6 OS9 OXA1L P2RX4 PACS1 PAG1 PANK2 PASK PAX5 PBRM1 PCF11 PCID2 PDCD2 PDCD7
PDF PDS5A PEF1 PEX19 PEX3 PHF12 PHF21A PHF6 PHIP PIK3C2B PIK3R2 PIN4 PIP5K1A PITPNA PITPNM1 PLAA PLEKHM2 PLEKHO2 PLGRKT PLXNA2 PMS2 POGK POLA2 POLD2 POLI
POLR1B POLR3A POLR3B POU2F2 PPAN PPHLN1 PPIL2 PPIL4 PPP1R10 PPP1R8 PPP4R2 PPP4R3A PPP5C PRDM2 PRKD2 PRMT7 PRPF3 PRPF39 PRRC1 PTPN1 PTPN2 PUS10 PWWP2A QPCTL R3HDM1
RAB2B RABGAP1L RAD18 RAD23A RAF1 RANBP2 RASAL3 RB1 RBM10 RBM12B RBM22 RBM26 RBM45 RBM6 RCOR3 RECQL5 REST REXO4 RFX1 RFX5 RGL2 RIC1 RLF RNASEH2A RNF114
RNF146 RNF20 RNF41 RPRD1A RPRD2 RRAGC RRP12 RTN4IP1 RWDD2B S1PR4 SAMD1 SARS2 SART1 SART3 SCIMP SCLY SDR39U1 SELENOS SELL SEMA4A SENP1 SENP6 SETD2 SGPP1 SHARPIN
SIK2 SIRAL1 SIRT7 SLBP SLC17A5 SLC1A1 SLC25A19 SLC25A40 SLC26A6 SLC30A9 SLC38A10 SLC43A3 SLC52A2 SLX9 SMAP1 SMARCE1 SMC3 SMC5 SMC6 SMG1 SMG9 SNX14 SNX15 SNX29 SON
SORL1 SP3 SPAG7 SPAST SPG11 SPOUT1 SPPL2B SPTLC2 SPTY2D1 SREBF2 SRP54 SSBP3 SSBP4 ST6GAL1 STAG1 STAG2 STAP1 STARD13 STEEP1 STK17B STT3B STX18 STXBP3 SUGP2 SUPT4H1
SYNE2 TACC1 TAF1C TAF2 TAF6L TAPBP TBC1D10A TBC1D20 TBC1D5 TBCE TBX3 TDRD7 TEFM TERF2 TGFBRAP1 THUMPD3 TIAL1 TIMM21 TJAP1 TMEM11 TMEM126B TMEM143 TNFSF11 TNRC18 TNRC6C
TOX4 TPCN1 TPK1 TPMT TRABD TRERF1 TRIM21 TRMT1L TRNT1 TSC1 TSC22D2 TSLIG1 TTC21B TTI2 TUBG1 TUBGCP4 TUBGCP6 TUT1 TUT7 TXNDC11 UBE2E3 UBE2J1 UBIAD1 UBR7 UEVLD
UNC93B1 USP1 USP25 USP34 USP40 UVRAG VARS2 VEZT VIPAS39 VIRMA VPS33B VPS41 VTI1A WAC WDR33 WDR59 WDR7 WDR70 XRN1 YAF2 YIPF6 YME1L1 YTHDC1 YTHDC2 ZBTB1
ZBTB11 ZBTB2 ZBTB33 ZC2HC1A ZC3H12D ZC3H4 ZC3H8 ZCCHC17 ZCCHC4 ZCCHC7 ZCCHC9 ZDHHC5 ZFAND1 ZFR ZFYVE27 ZMYM4 ZNF281 ZNF292 ZNF346 ZNF460 ZNF598 ZNFX1 ZNHIT3 ZNHIT6 ZWILCH
ZWINT
